Speech articulation difficulties
Homo sapiens, Human Phenotype Ontology gene annotations

Impairment in the physical production of speech sounds.

Identifier: HP:0009088
Parent terms: is a Abnormality of the voice; is a Language impairment

Genes with this phenotype in their diseases (35):
- ALDH4A1 (aldehyde dehydrogenase 4 family member A1): Hyperprolinemia type 2 (ORPHA:79101, occasional)
- ARHGAP29 (Rho GTPase activating protein 29): Cleft lip/palate (ORPHA:199306, frequent)
- ARHGEF38 (Rho guanine nucleotide exchange factor 38): Cleft lip/palate (ORPHA:199306, frequent)
- BMP4 (bone morphogenetic protein 4): Cleft lip/palate (ORPHA:199306, frequent)
- CDH1 (cadherin 1): Cleft lip/palate (ORPHA:199306, frequent)
- COBLL1 (cordon-bleu WH2 repeat protein like 1): Cleft lip/palate (ORPHA:199306, frequent)
- DLG1 (discs large MAGUK scaffold protein 1): Cleft lip/palate (ORPHA:199306, frequent)
- DLX4 (distal-less homeobox 4): Cleft lip/palate (ORPHA:199306, frequent)
- FOXP1 (forkhead box P1): FOXP1 Syndrome (ORPHA:391372, very frequent)
- GABRG2 (gamma-aminobutyric acid type A receptor subunit gamma2): Self-limited epilepsy with centrotemporal spikes (ORPHA:1945, frequent)
- GALT (galactose-1-phosphate uridylyltransferase): Classic galactosemia (ORPHA:79239, frequent)
- GNAI3 (G protein subunit alpha i3): auriculocondylar syndrome 1 (OMIM:602483)
- GRHL3 (grainyhead like transcription factor 3): Cleft velum (ORPHA:99772, occasional)
- GRIN2A (glutamate ionotropic receptor NMDA type subunit 2A): Developmental and epileptic encephalopathy with spike-wave activation in sleep (ORPHA:725, occasional); Self-limited epilepsy with centrotemporal spikes (ORPHA:1945, frequent); Landau-Kleffner syndrome (ORPHA:98818, frequent)
- HTT (huntingtin): Huntington disease (ORPHA:399, frequent)
- IRF6 (interferon regulatory factor 6): Cleft lip and alveolus (ORPHA:141291, frequent); Isolated cleft lip (ORPHA:199302, occasional); Cleft lip/palate (ORPHA:199306, frequent)
- MAGEL2 (MAGE family member L2): Prader-Willi syndrome due to paternal deletion of 15q11q13 type 2 (ORPHA:177904, frequent); Prader-Willi syndrome due to paternal deletion of 15q11q13 type 1 (ORPHA:177901, frequent)
- MAPT (microtubule associated protein tau): Progressive supranuclear palsy-progressive non-fluent aphasia syndrome (ORPHA:240112, frequent); Progressive supranuclear palsy-corticobasal syndrome (ORPHA:240103, occasional)
- MSX1 (msh homeobox 1): Cleft lip and alveolus (ORPHA:141291, frequent); Isolated cleft lip (ORPHA:199302, occasional); Cleft lip/palate (ORPHA:199306, frequent)
- NDN (necdin, MAGE family member): Prader-Willi syndrome due to paternal deletion of 15q11q13 type 2 (ORPHA:177904, frequent); Prader-Willi syndrome due to paternal deletion of 15q11q13 type 1 (ORPHA:177901, frequent)
- NECTIN1 (nectin cell adhesion molecule 1): Cleft lip and alveolus (ORPHA:141291, frequent); Isolated cleft lip (ORPHA:199302, occasional); Cleft lip/palate (ORPHA:199306, frequent)
- NF1 (neurofibromin 1): Neurofibromatosis type 1 due to NF1 mutation or intragenic deletion (ORPHA:363700, frequent)
- OCA2 (OCA2 melanosomal transmembrane protein): Prader-Willi syndrome due to paternal deletion of 15q11q13 type 2 (ORPHA:177904, frequent); Prader-Willi syndrome due to paternal deletion of 15q11q13 type 1 (ORPHA:177901, frequent)
- PDGFRA (platelet derived growth factor receptor alpha): Cleft lip/palate (ORPHA:199306, frequent)
- PLCB4 (phospholipase C beta 4): auriculocondylar syndrome 2 (OMIM:614669)
- RIC1 (RIC1 partner of RAB6A GEF complex): Cleft lip/palate (ORPHA:199306, frequent)
- SH2B1 (SH2B adaptor protein 1): Proximal 16p11.2 microdeletion syndrome (ORPHA:261197, frequent)
- SLC2A3 (solute carrier family 2 member 3): Huntington disease (ORPHA:399, frequent)
- SMAD4 (SMAD family member 4): Myhre syndrome (OMIM:139210, 1/1)
- SNRPN (small nuclear ribonucleoprotein polypeptide N): Prader-Willi syndrome due to paternal deletion of 15q11q13 type 2 (ORPHA:177904, frequent); Prader-Willi syndrome due to paternal deletion of 15q11q13 type 1 (ORPHA:177901, frequent)
- SRPX2 (sushi repeat containing protein X-linked 2): Self-limited epilepsy with centrotemporal spikes (ORPHA:1945, frequent)
- STAG2 (STAG2 cohesin complex component): Xq25 microduplication syndrome (ORPHA:521258, frequent)
- TAF11 (TATA-box binding protein associated factor 11): Isolated cleft lip (ORPHA:199302, occasional)
- TP63 (tumor protein p63): Cleft lip and alveolus (ORPHA:141291, frequent); Isolated cleft lip (ORPHA:199302, occasional); Cleft lip/palate (ORPHA:199306, frequent)
- UBB (ubiquitin B): Cleft velum (ORPHA:99772, occasional)
